genitalia
Drosophila melanogaster, Alliance of Genome Resources curated wild-type expression

A collective name for the external and internal organs directly participating in the propagation of the species.

Identifier: FBbt:00004826
Parent terms: is a anatomical structure; is a ventral ectoderm derivative; part of terminalia
Child terms with annotated genes: female genitalia (4); male genitalia (8)

Genes expressed here (2):
- eyg (eyegone): (adult stage, in situ reporter) PMID:12900462
- btd (buttonhead): (adult stage, in situ reporter) PMID:14561634

Further genes annotated to more specific terms (9):
- Act79B (Actin 79B)
- dsx (doublesex)
- elav (embryonic lethal abnormal vision)
- fru (fruitless)
- js (jiangshi)
- mir-310 (mir-310 stem loop)
- NaCP60E (Na channel protein 60E)
- Poxn (Pox neuro)
- unc-4 (unc-4)
